microRNA set: GAGGAUA
Species: Homo sapiens
Database: miEAA, miRBase Seed family mature

microRNAs (2):
hsa-miR-1185-5p, hsa-miR-3679-5p
